Organism: Drosophila melanogaster
Source: FlyBase gene groups

Members (4):
- tRNA:Gln-TTG-1-1 (transfer RNA:Glutamine-TTG 1-1)
- tRNA:Gln-TTG-1-2 (transfer RNA:Glutamine-TTG 1-2)
- tRNA:Gln-TTG-1-3 (transfer RNA:Glutamine-TTG 1-3)
- tRNA:Gln-TTG-2-1 (transfer RNA:Glutamine-TTG 2-1)

Gene group: Cytosolic glutamine-ttg transfer rnas (TRNA-C-GLN-TTG)
Identifier: FBgg0000425
Parent terms: subgroup of Cytosolic glutamine transfer rnas (TRNA-C-GLN)
